# Haemophilus influenzae

Organism: Homo sapiens
Source: Enrichr library Rare Diseases AutoRIF ARCHS4 Predictions
Set type: genes associated with a disease
Resource: https://amp.pharm.mssm.edu/geneshot/

Genes (200):
EHD1, ARRB2, LYN, AMPD3, CEBPB, IER3, TRIM25, MYO1G, CCR5, TMBIM1, TAP1, TRAF1, HLA-A, MAN2B1, STAB1, CCR1, CAPG, TNIP1, CTSH, IFNGR2, LITAF, MMP19, VSIG4, CH507-9B2.1, SRC,
CHMP4B, PLAUR, CTSS, NCF2, FLVCR2, RASSF5, MOB3C, GMIP, FCGRT, PIK3AP1, CYBA, NFKB1, CYTH1, IRAK2, PSAP, MAP2K3, NPL, BCL3, LAP3, TNFRSF1B, LILRB3, PLEKHO1, KCNQ1, EHBP1L1, LILRB5,
TMEM127, CD14, NFKB2, ACP2, STX11, ICAM1, DHX58, LILRB4, SQOR, IL10RA, PTPN1, APOBR, TICAM1, CTSD, LGALS9, RHOG, CD163, MVP, ITGAX, PTGS2, STAT5A, ADA2, SIGLEC9, CCRL2, UNC93B1,
LAPTM5, IL1B, SLAMF7, OASL, LILRB1, MGAT1, SLC15A3, IL4R, SOCS3, SIRPA, RELB, C5AR1, LCP2, RAB5C, ELL, SPSB1, TLR2, TCIRG1, CD274, RNF19B, FURIN, RAB35, CREG1, SH3BP1, CYTH4,
ADGRE2, TNFRSF14, ARAP1, NFKBIE, HELZ2, C3AR1, SBNO2, CXCL16, CD68, IRF5, MYO9B, RPS6KA1, NINJ1, PARP10, HCK, ADORA2A, MSC, VAV1, SPHK1, GNAI2, FMNL1, NUCB1, GRN, SLC43A3, RAB7B,
IL1RN, GPR84, VASP, LAMP1, ELF4, GRAMD1A, PPP1R18, PARP12, MAPKAPK2, LACTB, ACSL1, PRKCD, CYP27A1, PIM3, C1QC, CXCL3, CASP5, GAK, MMP9, CTSB, IFI30, PLEKHO2, RAPGEF1, EMILIN2, SOCS1,
TYROBP, ABCD1, NOD2, TNFAIP2, GRINA, ARHGAP27, CSF1R, STAT6, RAB20, FERMT3, AP5B1, HCLS1, GAA, PLEKHM2, RIPK1, STXBP2, CD4, GPR132, ZC3H12A, PILRA, THEMIS2, TYMP, SLC2A6, TGFB1, PIK3R5,
SLC43A2, SIGLEC1, PML, FCER1G, ISY1-RAB43, SPI1, PFKFB3, CTSZ, OSCAR, AQP9, EFHD2, METRNL, FTL, C1QA, TNF, GBP2, IL27, LILRB2, ARHGEF2, STK40, TOM1, CD40, ANXA11, OGFR, SOD2
